GO term: amino-acid betaine transmembrane transporter activity
Species: Macaca mulatta
Database: Gene Ontology annotations
Description: Enables the transfer of betaine from one side of a membrane to the other. Betaine is the N-trimethyl derivative of an amino acid.
Identifier: GO:0015199
Synonyms: betaine transmembrane transporter activity
Parent terms: is a quaternary ammonium group transmembrane transporter activity; is a modified amino acid transmembrane transporter activity
Aspect: molecular function
Evidence codes: IEA electronic annotation

Genes annotated directly (3):
- SLC22A5 (solute carrier family 22 member 5): enables, IEA
- SLC22A4 (solute carrier family 22 member 4): enables, IEA
- SLC22A15 (solute carrier family 22 member 15): enables, IEA
